skeletal muscle satellite cell differentiation
Homo sapiens, Gene Ontology annotations

The process in which a relatively unspecialized cell acquires specialized features of a satellite cell.

Identifier: GO:0014816
Parent terms: is a skeletal muscle cell differentiation
Aspect: biological process
Evidence codes: IEA electronic annotation; IMP mutant phenotype; ISS sequence or structural similarity

Genes annotated directly (4):
- MSTN (myostatin): involved in, IEA
- PAX7 (paired box 7): involved in, ISS; IEA
- MEGF10 (multiple EGF like domains 10): involved in, IMP PMID:22101682; IEA
- MYLK2 (myosin light chain kinase 2): involved in, IEA
